Organism: Homo sapiens
Source: Enrichr library Jensen TISSUES
Set type: genes or proteins expressed in a tissue or cell type
Resource: http://tissues.jensenlab.org/

Genes (10):
- NPY1R (neuropeptide Y receptor Y1)
- CASP3 (caspase 3)
- GATD3 (glutamine amidotransferase class 1 domain containing 3)
- NEU3 (neuraminidase 3)
- EWSR1 (EWS RNA binding protein 1)
- MPHOSPH10 (M-phase phosphoprotein 10)
- B3GNT4 (UDP-GlcNAc:betaGal beta-1,3-N-acetylglucosaminyltransferase 4)
- NPY (neuropeptide Y)
- ADRA1A (adrenoceptor alpha 1A)
- ADM (adrenomedullin)

Gene set: SK-N-MC_cell
